GO term: negative regulation of skeletal muscle hypertrophy
Species: Homo sapiens
Database: Gene Ontology annotations
Description: Any process that stops, prevents or reduces the frequency, rate or extent of skeletal muscle hypertrophy.
Identifier: GO:1904205
Synonyms: down regulation of skeletal muscle hypertrophy; down-regulation of skeletal muscle hypertrophy; downregulation of skeletal muscle hypertrophy
Parent terms: is a negative regulation of muscle hypertrophy; is a negative regulation of muscle adaptation; is a regulation of skeletal muscle hypertrophy
Regulates: negatively regulates skeletal muscle hypertrophy
Aspect: biological process
Evidence codes: IEA electronic annotation

Genes annotated directly (1):
- IGFBP5 (insulin like growth factor binding protein 5): involved in, IEA
